KPLCE (Homo sapiens): relations recorded in curated interaction databases

KPLCE interacts with ACE2 (BioGRID) [PMID 36057605]; ANXA2 (BioGRID) [PMID 24981860]; ARG1 (BioGRID) [PMID 24981860]; AZGP1 (BioGRID) [PMID 24981860]; BIRC3 (BioGRID) [PMID 30948266]; BLMH (BioGRID) [PMID 24981860]; BTRC (BioGRID) [PMID 37689310]; CASP14 (BioGRID) [PMID 24981860]; CAT (BioGRID) [PMID 24981860]; CCNF (BioGRID) [PMID 36114006]; CD274 (BioGRID) [PMID 32941674]; CFTR (IntAct/BioGRID) [PMID 26618866]; CHMP4C (BioGRID) [PMID 31586073]; CYLD (BioGRID) [PMID 27591049]; DCAF7 (BioGRID) [PMID 37689310]; DDX39B (BioGRID) [PMID 32989256]; DSC1 (BioGRID) [PMID 24981860]; DSG1 (BioGRID) [PMID 24981860]; DSP (BioGRID) [PMID 24981860]; ESR1 (BioGRID) [PMID 33731348]; FHIP2A (IntAct) [PMID 34882091]; FLG2 (BioGRID) [PMID 24981860]; HDAC2 (BioGRID) [PMID 30737378]; HNRNPA1 (BioGRID) [PMID 25324306]; HSPA1A (BioGRID) [PMID 32687490].
KPLCE interacts with HSPA1B (BioGRID) [PMID 32687490]; HSPA7 (BioGRID) [PMID 32687490]; HSPA8 (BioGRID) [PMID 32687490]; JUP (BioGRID) [PMID 24981860]; KPRP (BioGRID) [PMID 24981860]; LOXL2 (BioGRID) [PMID 31409639]; LRRK2 (IntAct) [PMID 31046837]; MAPT (IntAct) [PMID 35063084]; METTL14 (IntAct/BioGRID) [PMID 29507755]; METTL3 (IntAct/BioGRID) [PMID 29507755]; MYC (BioGRID) [PMID 35013218]; MYCN (BioGRID) [PMID 35013218]; NELFE (IntAct/BioGRID) [PMID 24981860]; NFX1 (BioGRID) [PMID 31059266]; NLRP7 (BioGRID) [PMID 33838681]; NUP43 (BioGRID) [PMID 37689310]; PRNP (BioGRID) [PMID 36543142]; PRSS3 (BioGRID) [PMID 24981860]; RECQL4 (BioGRID) [PMID 29229926]; S100A14 (BioGRID) [PMID 24981860]; SERPINB12 (BioGRID) [PMID 24981860]; TGM3 (BioGRID) [PMID 24981860]; TRPC4AP (BioGRID) [PMID 37689310]; UCHL1 (BioGRID) [PMID 32120844]; WTAP (IntAct/BioGRID) [PMID 29507755].
KPLCE interacts with ZC3H18 (BioGRID) [PMID 29298432]; ZRANB1 (BioGRID) [PMID 35944360].